Organism: Homo sapiens
Source: GenCC gene-disease validity submissions

Genes (1):
- ARL6IP6 (ARF like GTPase 6 interacting protein 6): limited (autosomal recessive, PanelApp Australia) PMID:31142202

Disease: cutis marmorata telangiectatica congenita
Identifier: MONDO:0009055
